# Promazine

Organism: Homo sapiens
Source: Enrichr library IDG Drug Targets 2022
Set type: protein targets of a drug or compound
Resource: https://drugcentral.org/

Genes (36):
ADRA1A ADRA1B ADRA1D ADRA2A ADRA2B ADRA2C AOX1 CHRM1 CHRM2 CHRM3 CHRM4 CHRM5 CYP2D6 DRD1 DRD2 DRD3 DRD4 DRD5 GFER HRH1 HRH2 HTR1A HTR2A HTR2B HTR2C
HTR6 PGRMC1 PRNP SCN1A SCN2A SCN3A SIGMAR1 SLC22A1 SLC6A2 SLC6A4 TPR
